# ZNF454 (zinc finger protein 454)

Organism: Homo sapiens
Source: ChEA3 tissue library, colon
Content: genes co-expressed with the factor in samples of this tissue

Co-expressed genes (300):
C12orf71, ACTR3P2, FAM90A27P, OACYLP, CNOT4P1, RP11-804H8.5, MTATP6P18, RP11-718L23.1, RP11-601I15.1, RP5-1100H13.3, RP11-12N13.1, FAM90A20, MRPL3P1, RP11-775B15.3, CTC-507E12.1, RP11-312J18.3, RP3-425P12.4, SLURP1, RP3-400B16.2, CTC-458A3.1, PGGT1BP1, RPS26P35, VWC2L, SLC60A2P1, RP11-149F8.3,
RPL6P21, CTAGE16P, OR11M1P, USP26, SLC18A3, AC096582.9, RP11-367J7.4, TPM3P4, GUCY2GP, PSMC1P4, RP11-317B7.2, OR13I1P, RP11-261B23.2, RP11-108N13.1, MRPS16P2, RP4-717M23.2, OR6K5P, OR10Y1P, AC005040.3, DSC1, BNIP3P42, MTND4P2, RP5-1049N15.2, CTD-2619J13.1, HSPD1P8,
ARF1P2, DNAAF6, RP11-1113C11.2, AC013444.1, AC084121.14, CLUHP8, BNIP3P32, RP13-313G19.2, CFL1P3, RP11-366M4.8, RHO, KB-1582A10.1, ASS1P2, AC009948.7, RPS26P3, EDDM3B, CEP57L1P1, CYCSP20, CYP1D1P, RP11-296C13.1, RP11-1166P10.6, RP11-365F18.3, PABPC1P12, RAC1P1, ZNF970P,
BNIP3P35, RP11-197P3.1, RP11-160H12.3, OR2AS2P, CTB-179I1.1, OR6C65, OR11H4, RP11-457M11.6, RP11-4M23.7, RP11-5P18.3, MTND4P18, SLC9B1P2, ZSWIM5P1, SGO1P1, VENTXP2, SEL1L2, SERBP1P3, RP11-1081L13.5, RP1-172I22.1, CH17-223I5.1, OPN5, ADAM20P2, LLNLR-276E7.1, RP3-415N12.1, TRAPPC2P2,
RP11-175B9.2, TEDDM2P, POLD2P1, RPL7P46, RBM17P1, OR2T32P, HMGB1P47, RP11-325K19.6, WDR93, TRIM61, NTF6B, RP11-146P2.1, VN1R6P, SUN5, MSS51, RP11-497J7.1, RP4-560B9.5, RP11-429O2.1, CYP51A1P3, RAB9BP1, TEX38, P2RX6, RP11-325O24.2, RP11-289I10.3, MYBPHL,
RP3-378P9.1, RP11-534P19.1, RBM43P1, DNAJC19P1, GNPATP, NXNP1, MCHR2, RP11-482L11.1, MATN4, ARF1P1, RP11-56P9.5, ACTR3BP4, RP11-159H10.1, ELSPBP1, RP4-753D5.3, OR4A50P, VN1R9P, OR4A44P, FCF1P3, MTND1P6, AKR1B1P7, RP11-688D15.2, AC005033.6, AHCYP3, LSM3P5,
SLC25A51P2, RP11-646J21.7, RP13-24G8.2, RP11-192B18.1, MIPEPP2, LL0XNC01-116E7.4, RP11-669M2.2, MTCO2P20, TRIM51CP, OR4A15, NDUFA5P5, DEFB116, LRRC34P1, ATG4AP1, OR5AP1P, OR8V1P, OR8D4, SERPINA7P1, FRG2JP, AC073143.1, RP11-75N20.2, OR1G1, RP11-983G14.5, RP11-10E6.1, OR7A11P,
OR4A8, OR5G4P, EXTL2P1, RP11-753E22.2, RP11-85D18.1, RPL7L1P8, RP11-313I2.6, RP11-322L17.1, RESP18, MAGEB3, HMGN1P34, OR4K7P, OR1D2, RP11-77P16.1, AC096553.5, RP11-861L17.2, RP13-177J6.4, RP1-59B16.1, OR4Q3, RP4-609E1.2, RP11-393K19.1, LACRT, TSBP1, TFAP2D, RP11-609L3.2,
IGSF21, SOCS5P1, MTND2P21, AC010091.1, OR8F1P, NDUFB4P4, RP11-61G24.1, LL22NC03-23C6.15, OR4K3, RP11-94P11.3, OR4F2P, RP11-79C23.1, KLF3P2, KRTAP8-1, ZNF285, RP11-175G14.2, RP11-428G5.6, RP11-421B23.2, SAA3P, RP11-428F18.2, WWP1P1, SPAM1, RP11-66N5.2, RP11-40H19.1, RP11-681L4.2,
RP11-353J17.3, ARL2BPP3, SSR1P1, RP11-591L14.2, FTLP4, INTS4P1, ZNF72BP, MTND6P21, RP1-50A13.1, OR52A1, SPANXN2, OR52A4P, AC009480.4, CHCHD3P2, SERBP1P4, AC098614.1, RP11-37J13.1, NPAP1P6, AC007560.1, RPL23AP56, RXFP2, CTC-447K7.1, AC008984.6, RP11-304C12.4, BOLA3P1,
OR11H6, TSEN15P3, RBM22P5, RP11-696N14.3, ACTR3P3, CHEK2P5, AWAT2, RP11-651P23.2, GCSHP1, RP11-54P19.1, AP000949.1, RP11-485B17.3, SPATA31F3, ANP32BP2, DEFB129, PDSS1P2, OVCH2, FSHR, RPS20P4, NOL4, RPL13AP2, PPP1R8P1, GLYATL1P4, GCNT2P1, APOBEC3AP1,
GJA10, TMEM97P2, OR10H4, BRD7P2, RP11-157L3.3, RP11-420J11.1, RP13-75G22.1, RP1-169P22.2, CKS1BP5, RP11-779O18.4, GAPDHP67, RP11-339B21.8, SETP1, GALNTL5, RBM22P1, OSTCP6, OPALIN, RP11-1396O13.15, RP11-536C10.2, OR13D1, C4orf17, RP11-857B24.2, RP5-981L23.2, RP11-366L18.1, H3P12
